HEXA (Homo sapiens): relations recorded in curated interaction databases

HEXA interacts with ABL1 (IntAct) [PMID 17474147]; ACAT2 (BioGRID) [PMID 22863883]; ADD1 (BioGRID) [PMID 35831314]; AHCY (BioGRID) [PMID 22863883]; ALDH1B1 (BioGRID) [PMID 31536960]; ALDH2 (BioGRID) [PMID 31536960]; APEX1 (BioGRID) [PMID 28986522]; ARHGAP1 (BioGRID) [PMID 35831314]; ASMTL (BioGRID) [PMID 35831314]; ATG16L1 (BioGRID) [PMID 35831314]; BAG6 (IntAct/BioGRID) [PMID 26496610]; C1QBP (BioGRID) [PMID 31536960]; C9orf78 (BioGRID) [PMID 22863883]; CAPZB (BioGRID) [PMID 22863883]; CCT7 (BioGRID) [PMID 35831314]; CEP170P1 (IntAct/BioGRID) [PMID 26496610]; CREBBP (BioGRID) [PMID 32238831]; CRK (IntAct) [PMID 17474147]; CUL3 (BioGRID) [PMID 35563538]; DHRS4 (IntAct/BioGRID) [PMID 28514442, 33961781]; DNAJC3 (BioGRID) [PMID 35831314]; ECH1 (BioGRID) [PMID 31536960]; EFL1 (BioGRID) [PMID 35831314]; EZR (BioGRID) [PMID 22863883]; FAN1 (IntAct/BioGRID) [PMID 26496610].
HEXA interacts with FBXO6 (BioGRID) [PMID 22268729]; FH (BioGRID) [PMID 31536960]; FKBP9 (BioGRID) [PMID 22863883]; FYN (IntAct) [PMID 17474147]; G3BP1 (IntAct) [PMID 34901782]; GDI1 (BioGRID) [PMID 22863883]; GM2A (BioGRID/HPRD) [PMID 9217013]; GTF2H2 (BioGRID) [PMID 35831314]; GTF2H2C (BioGRID) [PMID 35831314]; GTF2H2C_2 (BioGRID) [PMID 35831314]; GTF3C4 (BioGRID) [PMID 22863883]; H2AX (IntAct/BioGRID) [PMID 20000738]; H2AZ2 (BioGRID) [PMID 22863883]; H2BC17 (BioGRID) [PMID 22863883]; HERC4 (BioGRID) [PMID 22863883]; HEXB (IntAct/BioGRID) [PMID 16698036, 28514442, 33961781]; HIBADH (BioGRID) [PMID 31536960]; HK1 (BioGRID) [PMID 22863883]; HMGCS1 (BioGRID) [PMID 35831314]; HNF4A (BIND) [PMID 14988562]; HNRNPD (IntAct/BioGRID) [PMID 26496610]; HNRNPH3 (BioGRID) [PMID 35831314]; IGF2R (BioGRID) [PMID 33961781]; KIF14 (BioGRID) [PMID 31586073]; KRT18 (BioGRID) [PMID 35831314].
HEXA interacts with KTN1 (BioGRID) [PMID 22863883]; LDHB (BioGRID) [PMID 31536960]; LONP1 (BioGRID) [PMID 35831314]; MARS1 (BioGRID) [PMID 35831314]; NSUN2 (BioGRID) [PMID 35831314]; NUBP1 (BioGRID) [PMID 35831314]; NUBP2 (BioGRID) [PMID 22863883]; NUDT5 (BioGRID) [PMID 35831314]; OPTN (BioGRID) [PMID 33545068]; PCNA (BioGRID) [PMID 22863883]; PDCD10 (BioGRID) [PMID 22863883]; PLA2G2D (BioGRID) [PMID 33961781]; PLCG1 (BioGRID) [PMID 35831314]; PRKAR1A (BioGRID) [PMID 35831314]; PRKN (BioGRID) [PMID 35256949]; RAD23A (BioGRID) [PMID 22863883]; RNMT (BioGRID) [PMID 35831314]; ROCK1 (BioGRID) [PMID 35831314]; RPRD1B (BioGRID) [PMID 35831314]; SEPTIN7 (BioGRID) [PMID 35831314]; SEPTIN8 (BioGRID) [PMID 35831314]; SGTB (IntAct/BioGRID) [PMID 26496610]; SH2D3A (BioGRID) [PMID 33961781]; SKIC8 (BioGRID) [PMID 22863883]; SPARC (BioGRID) [PMID 31536960].
HEXA interacts with SSBP1 (BioGRID) [PMID 31536960]; STIM2 (BioGRID) [PMID 26344197]; STK39 (BioGRID) [PMID 35831314]; SULT2B1 (BioGRID) [PMID 35831314]; SYNCRIP (IntAct/BioGRID) [PMID 26496610]; TCP1 (BioGRID) [PMID 35831314]; TERF2 (IntAct/BioGRID) [PMID 28514442, 33961781]; TGOLN2 (BioGRID) [PMID 35696571]; TLN1 (BioGRID) [PMID 35831314]; TMEM106B (BioGRID) [PMID 33545068]; TOP3B (BioGRID) [PMID 35748872]; TRIM67 (BioGRID) [PMID 36215168]; TRMT61A (BioGRID) [PMID 35831314]; UBA6 (BioGRID) [PMID 22863883]; UBR7 (BioGRID) [PMID 22863883]; USP22 (IntAct/BioGRID) [PMID 16169070]; XPNPEP1 (BioGRID) [PMID 22863883]; XRN2 (BioGRID) [PMID 35831314]; YPEL5 (IntAct/BioGRID) [PMID 26496610]; YWHAE (BioGRID) [PMID 31536960]; YWHAZ (BioGRID) [PMID 31536960].
HEXA is in a complex with HEXB (IntAct/CORUM) [PMID 6458607, 11707436, 14681455, 16698036, 25645918].